# HP_DECREASED_CIRCULATING_ISOHEMAGGLUTININ_CONCENTRATION

Organism: Homo sapiens
Source: MSigDB 2026.2.Hs, Human Phenotype Ontology

Decreased circulating isohemagglutinin concentration. Level of isohemagglutinin reduced below expected concentration. An isohemagglutinin refers to the naturally occurring antibodies in the ABO blood group system (i.e., anti-A in a group B person, anti-B in a group A person, and anti-A, anti-B, and anti-A,B in a group O person). [PMID:25309532]

Members (6):
- ARHGEF1 (Rho guanine nucleotide exchange factor 1)
- CD19 (CD19 molecule)
- CR2 (complement C3d receptor 2)
- DCLRE1C (DNA cross-link repair 1C)
- RAG1 (recombination activating 1)
- RAG2 (recombination activating 2)

Exact source: HP:0032139
